Organism: Homo sapiens
Source: Harmonizome dataset Allen Brain Atlas Adult Human Brain Tissue Gene Expression Profiles
Set type: tissue
Association: gene-tissue associations by differential expression of gene across tissues
Measurement: gene expression by microarray

High expression (1642):
HIF3A SDS TP53BP2 MMACHC CHMP4A RIDA LOH12CR2 TRAPPC3L CD82 MIR9-1HG SASH1 SLC2A4 ACBD7 TLR4 CPS1 ANGPTL4 ALDH4A1 KLF15 ACAA1 IL6R IDH2 LAMA2 GDF1 ALDH6A1 SNTA1
NDRG2 MYOT WDFY3-AS2 APOE LOC729305 ERBIN ABCA1 CPS1-IT1 BEST1 AQP6 TRIM41 ITPKB TSC22D4 FCHSD2 TGFB3 CRYL1 PLIN2 CPQ LEPROT ACAA2 ARRDC2 TNS3 SMOX ADA ARLN
RHOBTB3 PAICS KAT2B MOCS1 TAPT1-AS1 ALDH1L1 OPALIN MKLN1 AMPD3 LOC642441 KIAA1755 MSRB3 DECR1 KIF1C ALAD RBM17 FTL NSRP1 S100A13 ARHGAP31 KLHL27 ADD1 PLIN5 PTGDS SLC44A2
HILPDA RAPGEF3 PPFIBP2 COL9A3 SLC6A8 SYNCRIP RPSAP52 NFYA ZNF664 ZCCHC24 LAP3 INPPL1 GNA12 SLC35E3 BCAR3 TEX261 RAB31 PAAF1 SFT2D1 TTC7A HEPH IGSF11 HHATL MIS12 NASP
GGTA1P SOX10 GINS3 TMEM235 LOC145783 GATAD1 SREBF1 AIF1L FBXW4 KDR PNPT1 DMAC2L LOC728533 CNTFR MYLIP KRCC1 TST COL16A1 HIP1R WNK1 IFI16 PSD2 MCM7 AGPAT4-IT1 NEK3
LIMCH1 AFDN KEAP1 TMT1A RPSAP15 NCBP3 FAM53B RPS25 GUSBP3 VASH1 TMC8 RRN3P2 SNX29P2 WASF2 FGFR3 ABHD1 TWF1 MYO9B TCEANC2 POM121L9P WSB1 TMEM229A COLGALT2 PREX1 CYP20A1
ADIPOR2 RASSF4 LINC01554 SIGLEC11 CMTM5 TDP1 HOOK3 IZUMO4 RHNO1 FANCB PGPEP1 RRP8 ZFYVE16 LRRCC1 SNHG32 GREM1 NCKAP5 SH3GL3 ZNF713 ASPRV1 KRABD2 TNS2 CDK19 NFKBIB CERCAM
CDH26 PAQR6 POMT2 ACSS1 AZGP1 LOC100131170 ARHGAP21 PSMC3IP SLF2 BIN2 TCEA1 ANKIB1 CHRNB1 GTF3C6 TP53INP2 MYO6 AATF STX16 ATG3 PXK PTPN11 SUCLG2 ARHGAP22 PAIP2B LOC729915
WDR45B CLN8 SH3PXD2A MAN2A1 PTK2 ADHFE1 KIF5B MSANTD4 PLA2G4C LPAR1 ARHGAP17 ZNF24 PKD1L2 LOC148413 CLN5 SMARCC1 CREB5 CEP97 BCL2 CYB5R2 ZBED3 LRP6 LINC03122 MACF1 LACC1
RILPL1 HSCB PRKCQ-AS1 KIF6 DNAJB2 TMPRSS5 ANP32BP1 ELMOD3 MAP4K4 NDRG1 CTNS TMEM219 RFC1 TIMMDC1 HPR FGD4 TBC1D9B AKAP17A SPPL2A E2F6 SLC25A35 SOCS6 PHLDB1 TCFL5 ZKSCAN1
CHST6 FBXW11 SP110 ZNF708 CCDC9B SEPTIN4 ATOH8 LILRB1 GPRC5B ANKRD13A PCBP1-AS1 FOXO4 PSME3IP1 AGAP1 RPSAP9 RBPJ ANGEL1 CCP110 PHF10 DAG1 HAUS6 MYO18A HMOX1 CDK6 MAT2A
P2RX7 LINC00174 TALDO1 LOC730234 GALNT6 RNF125 CERS1 HADHB RHOU MEGF10 ITGAE RDX TLCD5 PLXNB1 SNAPIN CDC14B RPS20 SEC14L2 AGPAT4 SLC25A18 PLEKHB1 GAB2 GOLGA5 TTC23 ZNF652
UBA7 CICP22 GANC RAP1A CABLES1 CYTH1 GUSBP2 SH3GLB1 IWS1 LACTB2 PEBP4 MID1IP1 PLPP3 CCT6B EIF2D WBP1 TMEM87A KATNIP ST3GAL4 USP40 DENND5A PDK4 ZC3H13 LOC644563 MAPKAPK3
METTL16 PTP4A2 MRO PDE8A ADD3 PHACTR3 SUN2 ANP32B PIN4P1 CEP104 VSTM4 MAP4K5 PLGRKT KLHL24 TMEM9B JPX EFNA1 TRMT10B FAM181B DDX23 CARD14 MITD1 TRAF1 NADSYN1 SYTL4
AHSA2P RNF213 SLC44A1 KLHL5 DOCK1 CTNNA3 FTCDNL1 ANXA4 PLEKHG3 CENPB RAPGEF5 SERINC5 SEPTIN2 PKD2 MGME1 PIP4K2A SHTN1 ALDH7A1 RGMA SEPTIN7 SUMF2 SPAG9 NOTCH1 NR1H3 TENT2
PHLPP1 SEMA3B TMEM165 POLR3GL CD22 FOLH1 MXI1 DYNC1LI2 CDH20 C1orf122 SAMD4B PHB1 KNOP1 CCDC88A ERMARD GLDN CBFB CDK5RAP2 ZNF397 DLG1 HS1BP3 SDCCAG8 GNRHR2 FNBP1 SOX9-AS1
MTFR1 TCL1B CRYBG3 NFE2L2 NCAM1 CA2 SLC35D2 WDFY2 FRMD5 RNH1 SLC24A1 COMT ZNF326 EPCIP-AS1 RPS12 IFIT2 SZRD1 RPL28 CDH19 HPS5 SEMA4D WWC3 ERBB3 PAF1 CPT2
LZTS2 ARHGAP1 CTTNBP2 WWP2 SHC4 SAP30 FLJ44635 TMBIM1 GPAM BRCA1 SDC4 ZBED11 SHISA4 EFCAB14 RAB5C KIAA0930 RAD51B GCSH STMP1 BMI1 RPS27 DOHH HEPACAM SEC11A CSRP1
LOC100131564 CD302 TRIP6 MVP NMI FOLH1B GCDH SFXN4 SLC31A2 CUEDC1 SNX6 CBR1 SLCO1A2 LPP MINDY1 SNX9 TBC1D2 DIS3L RHBDL2 LRMDA ANKRD40 ENOPH1 BACE1 EMC2 BAZ2B
LRIG1 ATG4C FAM149B1 HOMEZ SPECC1 JAM3 RCBTB1 DST RAB34 TMEM220 HVCN1 CCL19 PHYKPL TRAK2 MYO1F PSRC1 RPL30 NMNAT1 GUSBP11 AMER2 KIF13B LOC646890 MAP7 TMC6 CXorf38
RAB9BP1 NRBP2 KCNE3 PHF21B XPNPEP3 TRIM56 LAMP2 IL17D NUDCD2 LOC645195 MKRN3 GARIN1A MAGT1 UAP1L1 RETSAT SGK3 DIP2A MAP3K11 SFSWAP HSDL2 TECPR2 H2AC6 RPLP1 LOC646050 RXRA
PIK3C2B SOX2 CNP LIPA YIPF6 KCNMB3 UBE2E1 LAYN GNAI2 JAM2 PLA2G5 NFYB GDE1 PACS2 ARHGAP23 TFEB CASTOR1 CALD1 CPM IST1 MSI2 TTLL4 SSPN SECISBP2L HDAC11
RNF141 LOC729859 PHGDH GINM1 PACSIN3 ELF1 TTYH1 CRTAP CYBC1 BTBD8 BRD7 SH3D19 PPP2R5A AGPAT3 PMP22 ASCC1 EFS DTD2 BLID KIAA1328 ITGB5 MT1A GAB3 VRK2 PRKX
MTF1 LINC00320 FYCO1 LOC441454 GTF2H2B PRODH CHD1L GPSM2 MGC16275 MDM4 ERLIN2 ADGRE2 C19orf18 EVA1C HADHA FAXDC2 GLIPR2 DENND11 QKI ASB1 YBEY CARF ETFDH SLC13A3 DERA
DNM2 CCND1 CLCC1 KCNE5 GOLGA1 ADSS1 GOLGA7 C1orf54 ASPA APIP ACAD11 FRYL ATP6AP1L COX20 CTNNA1 KCNH8 ZBTB37 VEZF1 UVRAG TRAF3IP2-AS1 PSKH1 NUMA1 THBS4 PDE6B TSEN15
MYO10 CYP4V2 PPP1R14B FXYD4 YES1 NEK9 EFEMP2 MAPRE1 KIF16B LOC440181 RO60 PTGR2 PDE4B SNX29 GAB1 SNX18 TNFAIP6 C9orf85 LOC401357 CYTH4 ETFB SQOR LDLRAD4 TRAPPC6A RBM19
TMEM63A RGCC AKR7L CYREN RTKN RPS28 ANAPC5 RBPJP6 RPS29 ESF1 NAIP LHPP SCD5 PHF5A NOL8 PHF21A REST CALCOCO2 RIN2 OSBPL11 SFR1 HAVCR2 SYNE3 ZEB2 CASTOR3P
CYP27A1 RPL39 ACACB ECI2 ZNF234 ASRGL1 INPP1 TFCP2L1 C14orf93 TAF13 CHST3 PTPRZ1 LMTK1 RPS19 TRAF3IP2 CWC27 LTBP1 TCF12 TMEM42 LINC01347 CTR9 KIF13A OGFOD3 FAHD2A COL9A1
BARD1 ZNF577 TMSB4X POC1B TMEM98 RHOB GCLC CH25H DOCK8 HK2 GOLGA8IP ANKHD1-EIF4EBP3 CMC2 ZNF705D AP3B1 CAPN3 BRD3 SPOPL MBOAT2 CTSL COL9A2 ZNF619 SNHG5 TUBB1 FRS2
KATNAL2 SLC39A11 PCCB ANP32AP1 LOC100129034 MFAP3L SMA4 TYMSOS CASC3 DGLUCY PAPSS2 MAN2A2 TGDS MTIF3 MYO1D RHBDD1 ZWILCH VAMP3 TJP1 MILR1 ZSCAN29 PIGO TTLL7 APOM SH3TC2
TULP4 UFL1 FAH SLC9B1P1 IKZF2 FIRRE APOC1 TAX1BP3 PPARA DPP3 ABCA6 TMEM140 TRIM47 LOC728819 HPN GASK1A RAB3IL1 MRPS18B OMA1 TBC1D8B GUSBP1 DNAJC3 NUDT16 C6orf89 C2orf76
ZHX2 CD68 CPED1 TPT1P4 DEPDC7 NEU4 NHLRC3 MOG SLC6A19 AKR7A2 IFT80 TAPT1 LRP4 PLPP2 FRMD4B PTPN13 UBIAD1 DAPK2 CFH HSD11B1 CNPY2 ATG14 IVD PLEKHG4 NXT2
FKRP PARP14 DERL2 SPATA6 HEXA APBB1IP TMTC2 BRD7P3 RPS14 SMC4 GALNT4 ANO4 YIF1A ITGA2 LOC100131294 TP53TG1 EFCAB11 ITGAV SNORD81 RASAL3 LRRC58 SLC6A9 LRIG3 SMIM15 TOR1AIP1
SDHC TTYH2 NUP43 HARBI1 GASK1B ABHD5 NBR1 DHRS9 SLC9A9 RBM28 HMGB2 PDE1C SOX13 PHKA1 MDN1 AGO3 OTOS PLAAT3 DENND2A STXBP3 MTHFSD DPYSL2 LOC100130691 NFASC ERCC4
CD9 CIB1 SLC6A12 LOC441124 LINC00999 ZNHIT6 SLC7A10 CCDC90B KIF19 ABCA8 SDC3 BCL2L12 TNPO1 HEATR5A GJB1 CDYL MTR PRR18 KDM3A CDH1 GATD1 EVI5 TET2 SELENOS COL4A5
RNASE1 LOC647030 SALL1 ADI1 ODR4 CFAP418 BBOX1 FAM228B FAM168A ETFA NOC3L SMIM10 MEGF9 UACA HIP1 ERICH4 CDC14C RPL23A AGA PUF60 DBNDD2 AIDA GPM6B CNTN2 RPS13
RNF114 PHF8 ANKRD44 LOC100049716 SAMD8 RAB7B PGGT1B DPH5 ZNF609 ACADS PGLS SGMS1 SYPL1 SYK ENPP4 TYMS AOAH TRIM59 POLR2G PYROXD2 PKP4 FBN1 DUSP22 MPDZ POGK
ZNF691 KIAA2013 PNMT SYNGR2 AMOTL2 HHIP DIPK1C TMEM144 S100B BAGE4 EIF5B RUBCNL SNAP23 C10orf90 INTS14 SNX19 NEMP2 SIPA1 PLIN1 IL6ST LOC100270746 POP5 SPG11 ATRAID ABCA2
TRIL TMEM218 NKAP CAT MAL PIK3C3 GUCD1 SCAMP1-AS1 SCRG1 HCK KMT2C TRAM2-AS1 KLHL4 METTL8 CTDSP1 SLAIN1 TJAP1 TESK2 CLIC4 CENPQ TIMELESS C21orf91 NDUFAF8 GCA POMGNT1
RNF130 GZF1 RIMOC1 STX2 ZNF135 MPST RAB13 ANKRD36BP1 TRIM45 FBXO7 HMGCL ABHD17B FGF14-AS2 CYP4F11 MYH3 MTMR10 MESD C18orf54 CSF2RA RUNX1 ATP13A4 EPN2 FNIP1 ST13P4 STOM
DICER1-AS1 LOC344593 LILRB2 ICAM3 ACADM STK3 RASSF2 BCAN NPHP3 ALDH9A1 RNF32 GIMAP8 LIFR SLC6A1 NQO1 AASS HSD17B3 PRKCQ GALC IFNA16 SGK1 ZNF705A HAT1 TWSG1 UTP20
FBF1 CCDC17 C5 CKMT2 POLI ZFP36L2 TYW1B ABL1 RCC1L PAQR4 TMEM31 MTURN DPY19L4 CEP44 EEIG1 DHODH MRPL53 MLC1 PRKD3 NPC1 DOCK5 FERMT1 DHTKD1 ACTMAP PCSK6
RPSA GABPB2 RPS17 DIP2B CCDC159 C12orf76 PLCD1 PIGV ARIH2 RPL23AP7 PGGHG PTAFR NFKBIA UFSP2 RBP7 SMIM7 AAMDC MVB12B ZCRB1 CDC73 SGK2 ITGB4 FAM107B PRPF38A CPPED1
SAT1 TRIM22 ADAM28 STARD9 SNX30 APOL6 IMPA2 CARD8 SIRT2 GLIPR1L2 TMC7 FAN1 NINJ2 PLOD2 NDE1 KLRC3 TRIP4 CDKL3 LAT2 THBS2 TLR6 MRC2 PSEN1 PON2 GLI2
GRAMD2B FIS1 POU2AF3 CIAO2A PTPN21 RRBP1 LOC441601 DHRSX SLC25A20 CHCHD7 HESX1 SILC1 N4BP2L2 FAM221A PJVK ANP32D BMP2K EXOC3 LMNA ALG5 CADM4 FLNB POLK LILRB4 PAQR8
CCDC50 DNAJC1 SPARC SLC12A4 EQTN SCAMP2 IQCE FRK RCBTB2 CLIP4 GALNT10 SERTAD2 DUSP16 TYW1 SLC12A9 PRDX4 MTMR9LP HCLS1 DSE DLC1 DNM1P46 LAPTM5 YAP1 DDR1 TRMO
TEX46 C1QTNF6 LDB3 EFHD1 HIBCH FCGR3A ZSCAN32 MPL MOB3B KLHL32 NME9 SERPINB6 RPL37A NEK6 GJA1 OSTF1 XRCC4 MCMDC2 PPP2R1B EIF4EBP2 FGFR2 PRDX1 CFL2 ATP1A2 SYNM
ZNF410 PHACTR4 ZZZ3 TCP11L2 PTMA FLJ21408 IFNAR2 LOC728100 EGFR TIPARP HSPA2 DYNLT1 SLC14A1 ENOSF1 ITPRIPL2 RPL23AP82 WIPF1 KLF3 CILK1 AFF1 NTSR2 ZNF462 ENDOU JAKMIP3 CCDC121
CHDH CLASRP KANK1 NAV2 TAF8 PARP9 MICALL2 PIR ANKFY1 RXYLT1 CCDC122 ADAMTSL3 SLC35F6 MAPDA WASHC5 FEZ1 SP140 RBP1 LTO1 CCNE2 L3MBTL2 ITGAX PPFIA1 WDFY4 LAMP1
MYH15 MIF4GD RHBDF1 RFTN2 DFFA ABCC9 MYO1E NENF FAM114A1 GOLIM4 ADGRE5 CCNK PDCL3P4 SELENOP MS4A15 AURKA MYO1H CLDND1 SAP18 NEO1 FBXL7 SPART USP36 BNIP2 ZCWPW1
ACAT1 SOX2-OT LOC339803 FUT8 EPB41L2 COX15 MMS22L DARS1 TMTC4 SPACDR SIK3 EFEMP1 CFHR3 ASIC1 ZNF717 ERI2 RPL29P2 CADM2 SGPL1 SETD9 CX3CR1 DOCK10 BBX PBLD PCLAF
GSDMD ZNF438 MED12 TRAF3IP3 RNF214 CTSL3P STYXL1 C2orf92 CCDC8 TOMM7 CASP7 ABCG1 METAP1D NINJ1 GM2A KRT10-AS1 SAMSN1 ITPRID2 ANXA2R USP54 ZDHHC9 CAVIN4 GEMIN8 TBC1D5 GNA13
CYB561D2 BCAS1 RPLP2 PAOX PARP4 AGMO PPP2R3A CD84 SNX27 P2RY13 VPS13C PEX11A TMCO4 CD109 LOC442293 CRELD2 CENPN PIEZO2 SOCS4 FAM157A FKBP15 CFAP144P1 RNASET2 ADAMTS4 NPL
LIX1L ZNF565 C16orf89 PSME4 SNF8 FUBP3 NKAIN2 DRC10 REEP3 SLC25A5-AS1 AHCYL1 VAMP5 POLR2J4 ZBTB14 MRPL24 SLC4A2 CRTC3 SPTLC2 PHAF1 LIN54 ENDOD1 RARRES2 SEC22C MSH5 ACTL6A
ZNF217 ZNF107 PRR5L GADD45B AK2 PBXIP1 LOC283701 LYPLAL1 SSH2 IL18 PLAT GNAI3 TMX1 SLX4IP GATM SUMF1 ZNF471 ENTPD1 BAG1 LPGAT1 RABGAP1 NUDT6 OMG SPATA13 IFT88
ERAP1 ARMC1 ZFP62 MLKL DYNC1I2P1 MYRF TMBIM6 SNORD14E SLC8B1 CYP2J2 BAZ1A GABPA FA2H CCDC13 GSTZ1 BOK PLXNB3 CLEC14A CINP MYOF SLC9B1 SCAMP3 OFD1 NSUN3 RHOA
SEPSECS EVI2A ARAP2 IRAK4 GPR62 NPCDR1 SYNJ2 ARHGEF10 S100A16 UXT LPXN STAG3 RPL23AP64 EEF1B2 APOBEC3G DYNC1I2 DRAM1 DNAAF9 BPNT1 FIBIN PSG11 IQCK ACTR8 INF2 DOK1
ZNF649 INTS13 CREB3L2 EIF1P3 GNG5 RAB32 SNN ATP11A AKR7A3 TIPE2 SSR3 ADAP2 RNF13 RHBDF2 CBY1 CPOX LZIC TBX2 GAL3ST1 QDPR MYBPC1 AQP4 SCRIB LINC01001 MYLK
MPPE1 SIGLEC10 HLCS DPY19L3 CHADL FBXO32 LOXL3 NUDT1 TPP1 GALK2 SLC2A1 OLIG2 LITAF PIGT C1orf56 PARP1 FOXN2 XPO6 WBP1L GTF2I TPT1P9 GTF2IRD2P1 MGAT5 POLR2M S1PR5
EGLN1 BLOC1S5 AKAP19 MATN1-AS1 PLEKHO2 ALG8 PLS3 MOBP EP400P1 ARAP1 BKGD MICALL1 DDO SLC25A21-AS1 THADA PLIN3 DISC1 SP2 RSRP1 ADAMTS1 LOC729839 TDRD7 ENPP6 APLP1 SFRP4
PAWR VSIG10 FGF1 APOC2 VPS26C ZNF367 PIGF HBEGF TMEM116 IZUMO2 QRSL1 GINS4 BTBD16 CYP4F12 KAT6B TRIM34 FNTA RFFL TARP MTM1 SNX5 RER1 ERI1 MSH6 ERLN
DEPDC4 PREX2 GRHPR RGL3 MDM2 NUP37 GPR37L1 PLP1 PPIB PCBD2 ARHGEF6 PLOD3 FAM225B DOCK6 RABEP2 GIMAP4 C1orf198 COPZ2 CLDN15 CFAP68 OCLN PTPN1 SNRPG URM1 OTUD7B
HEG1 BIN1 CMC4 SEMA6A SLC48A1 CNN2 AMOT CDK11B GATB SAR1B MTIF2 CLMN COLEC12 SLC25A13 PSTPIP1 DBF4B FAM177A1 CLNS1A EGLN3 ARHGAP30 LARP6 SEPTIN7P2 AGBL5 CDK18 GGACT
LOC389834 GPR37 MLYCD COMP H2AZ2 PRELID3B BCOR GBP1 ACOX2 POU2AF1 HSD17B8 CRYAB ITGB2 TJP2 C8orf44 SOX9 FKBP5 TMEM38B ISG20 MTUS1 CDNF HINT3 TTLL11 GXYLT2 CTSO
ADGRF5 GJB6 FMO4 CUTC TASOR ZFPL1 ATF3 GNAI1 CA5B CDKN2A ZSWIM7 ZNF701 INSYN2B RAP2C MOSPD2 TMEM123 ERAP2 SIGLEC8 TGOLN2 PGM1 MIR99AHG TSPAN15 CARNS1 LOC644450 NT5C2
MATN2 BBS2 USP30 BRMS1 GJB2 PLEKHA4 TXNIP TM2D1 DPYD RFX4 PRRG1 MRAP SMC6 SFTPC SNX1 LRRC1 POLR3E

Gene list: globus pallidus, internal segment, left
